Moniliophthora roreri: curated Gene Ontology annotations
Source: UniProt-GOA
Evidence codes: IDA direct assay

chitin binding (molecular function, GO:0008061)
- Chi (chitinase-like effector): enables, IDA PMID:30220500

chitinase activity (molecular function, GO:0004568)
- Chi: enables, IDA PMID:30220500
